Organism: Candida albicans SC5314
Source: Gene Ontology annotations
Aspect: molecular function
Evidence codes: IBA biological aspect of ancestor; IEA electronic annotation; IGI genetic interaction; IMP mutant phenotype

Genes annotated directly (6):
- CAALFM_C601850WA (uncharacterized protein): enables, IBA
- CAC1: contributes to, IMP PMID:36855815
- CAC2 (Cac2p): contributes to, IGI PMID:23417560; IMP PMID:36855815
- CDC68 (chromatin-remodeling protein): enables, IEA
- HIR1 (Hir1p): contributes to, IGI PMID:23417560
- VPS75: enables, IEA

Further genes annotated to more specific terms (3):
- CAALFM_C204770WA (uncharacterized protein)
- CAALFM_C204780WA (uncharacterized protein)
- CAALFM_C504640CA (uncharacterized protein)

GO term: histone chaperone activity
Binding to and carrying a histone or a histone complex to unload or deposit it as a nucleosome. The histone can be newly synthesized or result from nucleosome disassembly (either spontaneously, or by a histone chaperone).
Identifier: GO:0140713
Synonyms: histone carrier activity
Parent terms: is a protein carrier activity
Child terms with annotated genes: H3-H4 histone complex chaperone activity (1); ATP-dependent histone chaperone activity (4)
